Organism: Homo sapiens
Source: miEAA, GO Annotations indirect mature

microRNAs (3):
hsa-miR-149-5p, hsa-miR-26b-5p, hsa-miR-615-3p

microRNA set: Okazaki fragment processing involved in mitotic DNA replication (GO:1903461)
